Organism: Homo sapiens
Source: KEA3, STRING library
Content: functional partners from STRING

Associated proteins (1729):
AXIN1, IL1R2, PDZRN3, ERLEC1, TLR3, RPL15, DEFB4B, ANXA1, ERAS, ARL5A, IKZF3, RAP1A, HSPA1A, NLRP12, PATJ, BANK1, ETS2, PLXNB1, GRAPL, AKT1, NLRP2, DYRK4, PPP2CA, DOK2, REL,
CALM3, PTPN14, RICTOR, TROAP, GEM, FRMPD2, ZBTB10, RGS6, NAIP, ARHGEF1, EXO1, LMOD1, FKBP1A, RGS16, SMPD3, CFLAR, LMNA, LORICRIN, ZNF2, ACP5, IFNB1, GPT2, RABL2A, DHX58, SIL1,
KRAS, CDK9, BRCA1, RNF41, KIF7, SMAD4, FKBP5, TGFBR2, SASH1, EFNA3, PRKCH, TAB2, RGS19, F12, HSPA8, UBE2K, PNCK, UBE2C, GYS1, S100A9, BPTF, RCAN1, KRT1, NOS2, MYB,
PDCD4, CTLA4, CTSD, P2RX7, CDKN1C, ISG20, HNRNPD, CREB1, CIB1, IL18RAP, CFB, MSTN, ITGAM, TXNIP, FAF1, PLCE1, TNFSF11, DIRAS2, CXCR3, NFATC1, PRRT2, HIPK4, IL17B, IFITM1, SVEP1,
PPT1, KIT, TAMALIN, TIMP1, MAP4K4, LRRTM1, BCKDHA, NIM1K, DLG2, SMAD3, SHANK2, SHC2, GDF11, ZC3H12A, TRAP1, MTA2, SKP1, AVPR2, NEURL3, EGFL7, FN1, FMNL1, EFNB1, TAF6L, NENF,
H4C13, RELB, ATN1, CNPY3, PSMA3, PPIA, PELI1, RHOC, FMN1, GYS2, ARL5C, PTPN5, SERPINE1, UBE2B, DNAJC27, BIRC2, CD40LG, GSTO1, EIF4B, STAT2, ALG11, PTPRC, PTPN13, MAPK14, PLCG1,
DVL2, UBE2V1, NFKBIB, PIK3CG, NLRP1, MADCAM1, H4C9, PKN3, FKBP7, CCNE2, TIRAP, PPP5C, ARHGAP32, PDZK1, MYL3, CFL1, SYN2, ZEB2, GDF5, GATA4, DUSP2, NGFR, ABI2, TOM1L2, FGF8,
GRAP2, TP53RK, PTPN23, ARHGAP35, ELANE, IGHV4-38-2, SASH3, MEFV, RASL11B, FADD, TCP1, CASK, KIF1C, UBE2R2, FOS, NOL6, WNT7B, IL17F, SLC33A2, CHRNA4, VAV2, IL2RA, ANXA2, CTBP2, DUSP9,
PLCB4, UAP1, BST2, UBC, CHKA, ENO1, SIRT1, SMAD7, NUDT12, SOCS5, NLRX1, IL9, ZFP36, PPM1A, YBX1, MAP2K3, SHANK1, KIF3A, ARHGAP5, SLC11A2, FKBP15, TRIM68, RGS21, SUMO1, SPP1,
CLEC3A, CDKN1B, CTNNB1, KIF5A, IL17RA, RGS10, ST13, SUV39H1, FOXP3, CERS1, ARL5B, PPP4C, RERG, ERBB3, TBX21, FLT3LG, SLC15A4, SSTR2, CCL11, EGR1, STAT5B, BMP6, KIF2C, SYT6, LPXN,
INPPL1, ATXN2L, NKAP, TRIM7, ATG7, IL1B, RASD1, TRIM58, ZFYVE19, BCL3, ATP5F1B, NBR1, TFRC, PAK4, FGF2, SLC11A1, ARL2BP, RHOB, CORT, LDOC1, INHBA, TWF2, TNFRSF13C, RAB35, PTPRQ,
FASLG, SARM1, PLCB2, APPL1, BCAP31, RABL2B, MTOR, PIK3C3, KIF5C, PLCG2, ANXA5, RAB12, TELO2, SDHB, LCP2, PRKCZ, CSNK2A2, NTRK3, TIMP3, CD68, NOS3, FKBP10, H4C14, DIAPH1, UBE2O,
ADAMTS5, CD22, TRIM25, TIFA, PTPRH, PINK1, PGLYRP1, UNC93B1, PJA1, RHBDL3, ILK, PTGS1, DBI, KIAA1614, INHBB, RABGEF1, ITGAE, TIFAB, TREM1, VARS1, CCL21, BMP5, SLC2A4, SOD1, CAP2,
MIF, IFIT1, PXN, TAGAP, PTK2B, PHLPP2, FRAT2, RBPJ, PIDD1, GSTO2, TNFRSF4, EFNA4, TNFRSF13B, MAPK15, DUSP6, HLA-DQA1, FEN1, CDC34, PRKDC, POMC, CXCR1, EYA1, ABI1, ITSN2, BLK,
IGLL5, IRAK3, CCN2, DEFB103A, SHARPIN, CSF2, PDZD4, PPM1B, EIF2AK2, VAV1, EFNA5, NTF3, PRKCQ, FKBP9, RPS6KA4, RAB7B, ITCH, RHOV, RFC4, RAB39A, PLCL2, GDF9, HLA-DRB1, MUC5AC, PPP2R2C,
OAS1, PDP2, TRAF6, SACM1L, LIN28B, RHOBTB1, WDR64, UNG, RHOG, S100A8, GPT, OS9, KLHL25, PRF1, PLCH1, RHOT2, RNF125, NFKBID, CDKN1A, EEF2, GRAP, EYA3, CEBPB, ATG16L1, NTF4,
TRIB3, EFNA1, CDC42, TNFRSF11A, RGS11, BGN, REG1B, PPEF2, H4C6, TOLLIP, IFNA13, YWHAZ, HSP90AB1, IL1A, ARG1, CPNE3, NCK2, NOD2, PPTC7, PLCD3, ATF2, CASP2, CXCL10, GRB2, NLRC3,
ARL8A, CHRNA9, ANKHD1, INHA, GDF1, ESR1, PPP2R1A, BMP15, IL22, TSSK3, SMARCC2, PIK3C2G, RAG1, SGK1, PPP2R5A, RPS4X, IFNG, BTK, PKN1, GANAB, CEBPD, DNMT3A, CASP7, MAPK11, S100A12,
PLCD1, ARF1, FKBP4, FNDC3A, PSEN1, CCL4, TRAF4, KIF20A, MRAS, MAP3K15, DUOX2, MIB2, H4C15, RIGI, WASL, PDLIM2, ARL13B, IFI16, IL1RAPL1, RGS1, SMAD5, LRSAM1, IRF3, MBP, JAZF1,
RASL12, IRF9, ZNF622, PTPN4, TRAIP, KIF2A, ARL10, IL15, RAD51D, NCOR1, RAP1B, BIRC6, BAX, RPL10, CXCL9, KRT4, IL37, S100A7, HDAC11, PKM, TGFB1, ARL4C, CARD19, IFNAR2, RAB4B,
CXCL11, RNF151, PAG1, MLEC, RENBP, ETS1, F3, MED15, AGO1, PI3, INPP5J, RAD51B, FBXW11, RGS8, PDZD11, CD80, STRN3, WAS, SH2D1B, AZI2, COL2A1, IL1RAPL2, MMP9, NOD1, FOXO3,
OR6S1, E2F2, PTPN18, YWHAE, MAP2K5, EZH2, RGS7, UBE2D2, PAK1, MRPL16, PLXNB2, RHEBL1, UBE2J1, CLEC7A, SNCA, RHEB, MAP2K6, BLTP3A, LCN2, BMP3, LY96, MYSM1, CACTIN, BAK1, TNFSF13B,
RAB42, SELE, CXCL13, INPP5B, HSPB1, LBP, STAT5A, FOXO1, NCCRP1, SCRIB, IL36R, NFAT5, VAV3, HCFC1, TSPAN12, COQ8A, PIGA, TLR4, BARD1, NOX4, CHKB, CARD10, LY86, WDFY4, DOK3,
UBE2V2, JAK1, PTPN7, IL1RN, TMEM203, DUSP1, HSP90AA1, ALG1L1P, CCR2, CXCR4, CAMK1D, DYRK1A, REM2, EGFLAM, SOCS6, TRIM14, NRROS, FKBP2, DDX55, LNX1, ALDH18A1, CXCR5, RAC2, IL16, AICDA,
ARL6, NEURL4, DERL3, DYNLRB1, IL17A, PTPA, NCOR2, GDF6, CD81, CREBBP, BCL2L11, RASD2, PTPRN, LIF, CD86, PIAS3, JAK2, SELL, TSSK6, OTULIN, CLEC2B, KIFC2, CSNK2B, ATR, ISG15,
AGER, RHOH, MMP13, PDLIM5, PIN1, SHC4, PPP3CC, IL18, CDK2, PTPRE, TPM1, IL10, LYN, NFKB1, HMOX1, EP300, PPM1E, SELP, SLPI, NCF2, TRIM23, RND1, XBP1, TANK, GATA3,
PRKAA2, MC1R, CEBPA, TSLP, RNF216, DNAJC3, CLIC6, RASL11A, RPLP1, ADA, APOA1, LGR6, ACKR2, PPM1F, OASL, ZMYND11, UCK1, EYA4, KLF4, IL36RN, TRIM69, INPP5D, NEURL1B, MMP3, DERL2,
FRS3, UBE2L3, SP1, CHRNB4, IRF7, UBB, STK32C, WDFY2, SYK, GRK2, INS, UBD, RASGRP3, IKBKE, CCL19, IGHV3-43D, TNRC6A, RACGAP1, NR2C2, GAPDHS, MAPK8, PGLYRP3, TMED4, VAPA, CTCF,
BMP8B, AIM2, PXK, NLRC5, NUMBL, CISH, H4C8, FLNB, ALG2, SIRT6, ARL17A, TRRAP, NFIB, EFNB2, TRIM21, CHRNA2, RHOU, TNFRSF25, CCL8, IL2, RHOBTB3, IRF5, KIFC3, PAK2, REM1,
STRN, GAPDH, CXCL2, OTUD5, CLIC1, NFKBIE, DEFA1, ALG1, RRAS2, CD69, SYNJ2, UGP2, ARL16, ADIPOQ, CASP10, IL21, LTBR, MICB, TLR5, MPO, NF2, DUSP5, GUK1, ANKS6, DOK6,
NHERF4, BUB1B-PAK6, RHOF, UBE2D3, UBE2E3, PTPRA, SMURF2, CD47, PELI2, CCL3, TNFSF4, MMP12, S100A6, HSPH1, PPP1R12C, TRADD, CXCL12, USP4, FLG, HBEGF, MAGED1, GRID2IP, NGF, TGFB3, SLC2A1,
CD70, PTPN2, UCK2, CD79A, PPP2R2B, RGS13, CCR1, ERP29, FSTL1, DLK1, ATAD2B, TRAF2, APP, ASB13, DUSP10, SLC25A10, TGFB2, BOLA2, COL1A1, HACE1, IARS1, RPL10L, STAT6, KIF5B, TUBE1,
DROSHA, PSD3, TSSK2, LRRC7, PLCZ1, RNF31, LTA, MAP2K7, NFKBIL1, ALB, TBK1, GDF3, ZFYVE1, CD180, FBL, JUNB, DYRK2, PTPRD, ALYREF, H4C16, A1BG-AS1, TRAF1, PDP1, ATG5, NR3C1,
BIRC7, CLPB, STING1, CCL2, YWHAG, NAA10, RND2, PLOD3, NADK, S100A4, ANKRD42, ELF4, CXCR2, CCL7, RNH1, CXCL8, JARID2, ACTG1, ERBB4, ERBB2, EFNB3, CPNE7, PKMYT1, NEDD8, TLR9,
TRAFD1, CD59, TFE3, IL7, TRAT1, INPP5K, RAB14, SAMD5, IL5, FGF3, NFKBIA, STAT3, TLR1, ACTB, ABCC6, DNMT1, KLF2, CLIC2, BRMS1L, PRKCI, GLIPR2, MAGI3, CSF3, NOX1, IFNAR1,
RHOQ, CDKN2B, TNIP3, KDM6A, FOXP1, CDC37, MAPKBP1, MEF2C, TRAF3, PRKRA, MALT1, PPP2R2D, ALG1L2, SMG1, RGS5, CTSK, SMARCC1, ECSIT, IRS4, USP18, RASGRP1, ATP7A, PIM1, SRRT, CAMP,
RHOD, TRIB1, PPP3CB, PIAS4, INHBC, SOCS4, H4C2, DHX36, FURIN, PRKAA1, DIRAS3, IFNA2, IL18R1, ITPKB, ITGAL, TKTL1, LRRFIP1, LEFTY2, DGCR8, DEFA5, RRAS, CD79B, INHBE, TJP2, GDF2,
DUOX1, TICAM1, CAV1, PI4KB, LEFTY1, ATXN2, RBM15B, CCR5, TAF7, ARF4, C3, TNS1, BIRC3, CTBP1, NDUFAB1, BAG3, ATP1A1, ROBO1, CDK16, SHC1, BMP10, NKRF, FKBP8, CCDC47, KIF4A,
NFATC2, PTPRN2, NFATC4, INS-IGF2, STUB1, NME8, ABCA1, GDI1, ROCK1, CCL5, ROCK2, NCF1, NOTCH2, STRN4, IFNA21, FCGR2A, TNFRSF1B, VCAM1, UBE2T, MON2, AVPR1A, CDKN2D, ZFP3, LRRC59, H4C5,
IRF1, CPLANE2, PTPRT, TNFAIP3, MYO9A, MAP2K2, ETNK2, RIPK4, PHRF1, AIF1, NFKBIZ, GADD45B, ITPKC, PTGS2, NLRP7, OPTN, PTPRU, TRIM28, ZNF416, RAB7A, PPP2R5B, H4C4, TYROBP, SOCS2, ARHGEF7,
RBCK1, MAPK1, E2F3, H4C11, CALM1, CR2, KAT2A, HSPB3, BMP4, SPATA21, RHOJ, ACTA2, IL4R, PLAU, DOK1, ITGAX, CDK4, NFKB2, MAPKAPK2, PIK3CA, PRKCD, RRAD, HMGB1, NLRP3, SLC35B2,
CASP9, CETN2, PPP2R5D, MTPN, RPTOR, KIF16B, FBXL19, XIAP, EGF, BLNK, ERBIN, PTPN21, MECP2, GRIP1, TNFRSF10B, CBL, DEFB1, TREM2, IFNGR1, PLOD2, STAT1, RNF138, PLEK, HSP90B1, CBLC,
ITSN1, IL17RB, PIM3, FHL2, PPP2R5C, CASP8, F2, AHR, SOCS3, CDKN2C, CCR9, IL36A, CDH1, DOK7, MAPK10, TRIM38, ILKAP, EDA2R, PTPRF, DIRAS1, IL3RA, BFAR, CD38, MAP3K6, DIABLO,
RGS14, CTSS, OTUD7B, SMAD9, HSPBP1, PPP5D1P, RHOT1, TSC2, PSMD10, USP7, ELAVL1, CFH, NLRP6, CD4, TLR10, UBE2E2, PDZD2, NLRC4, PKLR, PRDM1, IDO1, PTPN1, APAF1, IFNGR2, RNASEL,
ARF6, PPARA, UBE2W, TAX1BP1, ATF3, CXCL1, IRF2, EIF4EBP1, FLT3, RGS20, TPRKB, CHRNA3, S100A1, TP53, CXCL5, DEFB103B, CRKL, SOD2, TMED7, LILRA4, ANKRD44, XRCC3, IRF4, RPS6KA5, DERL1,
INPP5E, SDHC, YWHAB, PRKACA, FKBP11, IL38, MAP2K4, NOTCH1, ACOD1, PLCB3, CCDC6, PTEN, UAP1L1, WHRN, SFN, RAP2A, IL4, NR0B2, CD34, B2M, CDC25A, LIN28A, MCL1, RAPGEF1, ARL4A,
TNIP2, FKBP3, EXOC4, C6orf52, PDCD1, IL3, EIF4G1, MRPL37, ZNF7, BRMS1, H2AX, MFSD1, KIFC1, CTSG, PTPN3, RAB4A, CASKIN2, DDX41, HMGA2, CD83, NOX5, BACE1, AGO2, ZBP1, PPM1G,
ANKRD17, H4C1, LGR4, EGFR, CLEC10A, PTPRZ1, ARL17B, NHERF2, S100A10, FKBP14, KDM6B, MAF, HUNK, UBE2N, FKBP1B, FKBP6, PPP2R5E, RAB25, RAC3, USP2, RPL35, UBE2D4, ITGA5, ANKRD52, NODAL,
PUS7L, RIPK2, CLEC4E, FCGR2B, NHERF1, CHRNA6, SIN3B, LONRF2, FLNA, TRIB2, EIF4E, CARD14, TNFRSF1A, TMLHE, IGDCC3, CD14, KAT2B, BMP2, DOCK2, EDA, ARL3, PPP1CA, IFNA1, RAB5A, MAP3K5,
NOX3, ARHGEF18, TARDBP, CCDC174, DIS3L, PPP6C, KIF13B, FKBP1C, IL33R, FLNC, MIB1, CLIP4, SGK3, RPS6KB1, FOSL1, RPS27A, MAPK12, DYRK1B, JUN, LARGE1, GNL3L, SLC39A7, H4C3, GPN2, BAZ2B,
HDAC6, RGS4, HRAS, HSPG2, RALB, CENPA, CUL5, LGR5, MAPK13, DEFA1B, MAST2, MX1, TAS1R3, PLCH2, MAP2K1, ETNK1, RGS3, SH2D1A, MCM7, PLCB1, IFIT2, RGS18, DVL3, PDZRN4, HIF1A,
PDPK1, SIN3A, MDM2, RASL10B, BECN1, UBE2D1, ARL1, DECR1, CUL2, MAP3K7, TYK2, CETN1, ARHGAP4, PLA2G4A, IRAK2, ERC1, SMDT1, LRIT1, CD28, TRIP6, DDX3X, CASP1, UBE2Z, RAB11A, MAPK3,
P4HB, IKBKB, RNF135, MAPK6, SRF, CUL1, PRDM10, PARD6B, HSPB2, DMC1, TMEM187, MELK, NFIA, IL6R, PAK3, SPRED1, FPR1, CARD11, RELA, PARD3, RGS17, E2F4, CASP3, PPM1D, PTGES2,
MAT1A, THBS1, RAB11B, PDLIM7, AGRN, RIPK1, CAT, JAG1, MYD88, TNFRSF12A, HGS, BCL10, CHUK, IFNL1, TIMM50, KRT5, INF2, IGHV3-15, PARK7, CCR6, SURF4, KHSRP, IRAK4, CSF1, IGF1,
VAMP3, NMUR1, MAVS, DOK5, DUSP12, ICAM1, PELI3, CFL2, BTRC, JAK3, TAF7L, MPHOSPH8, PTBP1, IGF2, AR, UBE2S, FAM174C, PLD4, LEP, NLRP4, MCM2, PTPRK, EDARADD, MAPK9, SMAD1,
LNX2, HSPD1, IL18BP, TONSL, TNFRSF19, MKKS, RAB27A, CD19, PPP2R1B, PPEF1, GRIP2, PTPRB, RAD51C, SIGIRR, MBL2, MAPK8IP3, BDNF, TLR7, EDAR, STK11, SLC7A5, MPV17L, IL6ST, CYLD, DNAJC10,
IL6, MAP3K14, CHRNB2, CRK, SERPINB5, TLR8, CRP, BCL2L1, MMS19, PHF20, RGS12, APOE, HDAC4, NUMB, TRIM32, GBA1, CARD9, NRAS, RAP2B, CD8A, SEC16A, RGS9, CIITA, SYNJ1, TLR6,
DKK3, DLL4, RAB2B, CLIC4, KLF13, PIK3CB, IRS1, H4C12, GRK6, CLUH, USP32, IL10RA, TIMELESS, IL36B, FRAT1, IL33, KIF3C, APC2, ATM, PPM1L, CGAS, RND3, BOLA2B, ARL4D, PTPRO,
RHOBTB2, E2F1, PTPN22, CD247, AGAP3, RAB39B, LRFN4, STK40, HLA-A, TNF, PLOD1, VPS35, STIP1, EEA1, ZEB1, SLC27A4, RASL10A, VASP, CD63, MTMR2, IDH3G, MAPK4, ARL9, ZNF710, GNAQ,
CX3CR1, PTPN11, ALOX15, CD27, VEGFA, SMAD2, PARD3B, RERGL, UBE2E1, SEC61B, CD209, CD40, CAP1, CCR7, SMPD2, HDAC1, FAS, SYNJ2BP, PTPRJ, MSR1, GZMM, SSH3, PP2D1, ITPKA, DSTYK,
IL12RB1, PDZD7, MPDZ, IKZF1, YWHAH, HPRT1, PDGFRB, IRF8, IQSEC1, FOXM1, PTPN20, RAB2A, OCLN, LRIT3, GP1BA, TOM1, TAB3, CCND1, TSSK1B, CLIC3, PPP2CB, CDK14, IFIT3, MMP2, GAK,
CALM2, LRRK2, RNF11, PARD6G, SPHK1, SPATA24, TICAM2, AMH, TRAF7, APLP2, BIRC5, MYL9, IL1R1, TJP1, PIM2, SPG7, CHEK1, DLG5, CAMKK2, NAA25, GDF15, AXIN2, PLEC, SAMSN1, H3-4,
ADAR, RIPK3, IMMT, MAP3K8, OCRL, VAMP5, PTPN12, IL13, MYO9B, DICER1, EYS, GATA2, LRCH2, APC, PLCL1, IFNA17, ARL11, NMUR2, POTEF, H3-7, NCS1, TBKBP1, PPP2R2A, ARF5, EFNA2,
PPP1CC, SPI1, CSF1R, PDHX, TRAF3IP3, CLIC5, PASK, NLRP11, RIT2, CD276, GDF7, RESP18, CYCS, MRC1, PARD6A, CBLB, ARL15, UBE2G1, SUGT1, SNRNP200, REG1A, IL1RAP, CCNA2, MAPKAPK3, PTPRS,
ARL8B, TRPS1, DEFB4A, DVL1, HSF1, DUSP16, CLEC6A, CDKN2A, SDC1, PTPN6, PIWIL1, HSPA4, XPO5, FBLL1, RIT1, BCL6, UBE2L6, CDKN3, CCRL2, CASP5, GOPC, LRRC1, PTPRM, GDF10, SMAD6,
MAP3K1, GHRH, PTPRG, VPREB1, UBE2U, SOCS1, PPARG, TNK1, MAP3K3, DDX6, FRS2, PPM1N, RGS2, MAT2A, DOK4, UBA52, IL23R, UBE2I, CD274, MARCHF1, PTCH1, TLR2, SHC3, FAM167A, STAT4,
IKBKG, IL36G, PLCD4, TRIM39, CLEC4C, SQSTM1, IFIH1, NEURL1, RHOA, YTHDC2, ICAM3, MAPK7, SOCS7, C8B, DSTN, IRF6, RAD23B, MYC, RSAD2, FOSL2, MTMR1, PI4KA, IGHV3-11, BMP7, ANKRD54,
HELZ2, RALA, MCM9, PTPN9, CYC1, PRKCE, ABI3, SRC, CCL20, CETN3, BMP8A, PAK5, USH1C, IRAK1BP1, PYCARD, SPRY2, PPP3CA, LRGUK, RECK, EEF1G, SHH, LEF1, CDK6, PTPRR, C8A,
RAP2C, PPP1CB, TNIP1, YWHAQ, UBE2A, RAC1, TSSK4, EHHADH, KSR1, ARF3, TAB1, CYTIP, KIF13A, DUSP4, TNFSF14, GART, EDN1, NCK1, TNFSF10, CD44, ARL14, RAD51, KIF3B, TRAF5, IRS2,
PPM1K, SLF1, GSK3B, CYBB

Kinase: IRAK1 (interleukin 1 receptor associated kinase 1)
